# TG(20:0/16:1(9Z)/20:3n6)

Organism: Homo sapiens
Source: Harmonizome dataset HMDB Metabolites of Enzymes
Set type: metabolite
Association: protein-metabolite associations by manual literature curation
Measurement: association by literature curation

Genes (34):
- CEL (carboxyl ester lipase)
- APOE (apolipoprotein E)
- DGAT2 (diacylglycerol O-acyltransferase 2)
- MTTP (microsomal triglyceride transfer protein)
- MOGAT2 (monoacylglycerol O-acyltransferase 2)
- CPT1B (carnitine palmitoyltransferase 1B)
- PNPLA4 (patatin like domain 4, phospholipase and triacylglycerol lipase)
- APOA1 (apolipoprotein A1)
- APOA5 (apolipoprotein A5)
- LIPC (lipase C, hepatic type)
- PNLIPRP1 (pancreatic lipase related protein 1)
- LIPF (lipase F, gastric type)
- CPT1A (carnitine palmitoyltransferase 1A)
- APOC3 (apolipoprotein C3)
- CES1 (carboxylesterase 1)
- CPT2 (carnitine palmitoyltransferase 2)
- MOGAT3 (monoacylglycerol O-acyltransferase 3)
- MOGAT1 (monoacylglycerol O-acyltransferase 1)
- PNLIP (pancreatic lipase)
- LIPE (lipase E, hormone sensitive type)
- SLC27A1 (solute carrier family 27 member 1)
- DGAT1 (diacylglycerol O-acyltransferase 1)
- MGLL (monoglyceride lipase)
- LIPG (lipase G, endothelial type)
- PLB1 (phospholipase B1)
- LIPA (lipase A, lysosomal acid type)
- CETP (cholesteryl ester transfer protein)
- PNPLA3 (patatin like domain 3, 1-acylglycerol-3-phosphate O-acyltransferase)
- APOA4 (apolipoprotein A4)
- P4HB (prolyl 4-hydroxylase subunit beta)
- PNLIPRP2 (pancreatic lipase related protein 2 (gene/pseudogene))
- LPL (lipoprotein lipase)
- APOB (apolipoprotein B)
- CD36 (CD36 molecule (CD36 blood group))

Link: http://www.hmdb.ca/metabolites/HMDB45699
